Organism: Homo sapiens
Source: Harmonizome dataset DGIdb Drug Targets 2026
Set type: drug
Association: protein-drug associations by data aggregation and curation
Measurement: association by data aggregation

Genes (23):
IBSP, LIF, FOS, ESRRB, ESRRG, ESRRA, PIK3CG, UGT1A1, TRPC5, RACGAP1, ESR1, SMN2, SMN1, NPC1, RAB9A, ATAD5, HSD17B10, CYP2C9, TP53, CYP2C19, CYP1A2, CYP2D6, NFE2L2

Gene list: DAIDZEIN
A member of the class of 7-hydroxyisoflavones that is 7-hydroxyisoflavone substituted by an additional hydroxy group at position 4'. (Chemical Entities of Biological Interest Ontology, CHEBI_28197)
Link: https://dgidb.org/results?searchType=drug&searchTerms=DAIDZEIN
